resistance to chemicals: decreased (amino acid)
Saccharomyces cerevisiae S288C, Saccharomyces Genome Database phenotype annotations

Parent terms: is a resistance to chemicals: decreased

Genes whose perturbation gives this phenotype (1):
- GAP1 (amino acid permease GAP1): activation, classical genetics, addition of all amino acids, except alanine and phenylalanine, inhibit growth PMID:16885415
